Gene set: PMC2736391 F2
Species: Homo sapiens
Database: Enrichr library PFOCR Pathways 2023
Study: PMC2736391
Set type: genes read from a pathway figure of a published paper
Resource: https://pfocr.wikipathways.org/

Genes (9):
- BDNF (brain derived neurotrophic factor)
- MC3R (melanocortin 3 receptor)
- AGRP (agouti related neuropeptide)
- POMC (proopiomelanocortin)
- PC (pyruvate carboxylase)
- PCX
- MC4R (melanocortin 4 receptor)
- NPY (neuropeptide Y)
- TRH (thyrotropin releasing hormone)
